(S)-2-hydroxyglutarate dehydrogenase activity
Canis lupus familiaris, Gene Ontology annotations

Catalysis of the reaction: (S)-2-hydroxyglutarate + acceptor = 2-oxoglutarate + reduced acceptor.

Identifier: GO:0047545
Parent terms: is a oxidoreductase activity, acting on CH-OH group of donors
Aspect: molecular function
Evidence codes: IBA biological aspect of ancestor; IEA electronic annotation

Genes annotated directly (1):
- L2HGDH (L-2-hydroxyglutarate dehydrogenase): enables, IEA; IBA
